Osteolysis involving bones of the lower limbs
Homo sapiens, Human Phenotype Ontology gene annotations

Identifier: HP:0009139
Parent terms: is a Osteolysis; is a Abnormal lower limb bone morphology
Child terms with annotated genes: Osteolysis involving bones of the feet (13)

Genes with this phenotype in their diseases (3):
- MMP2 (matrix metallopeptidase 2): Multicentric osteolysis-nodulosis-arthropathy spectrum (ORPHA:371428, very frequent)
- MMP14 (matrix metallopeptidase 14): Multicentric osteolysis-nodulosis-arthropathy spectrum (ORPHA:371428, very frequent)
- FLNA (filamin A): Terminal osseous dysplasia-pigmentary defects syndrome (ORPHA:88630, occasional)

Further genes annotated to more specific terms (11):
ASAH1 COL3A1 CTSC KIF1A LMNA MAFB NOTCH2 RETREG1 SCN9A WNK1 ZMPSTE24
